Organism: Mus musculus (genes given as human orthologs)
Source: Harmonizome dataset MPO Gene-Phenotype Associations
Set type: phenotype
Association: gene-phenotype associations from phenotyping studies of knockout mice
Measurement: association by various assays depending on phenotype

Genes (11):
- ADH1C (alcohol dehydrogenase 1C (class I), gamma polypeptide)
- ADH7 (alcohol dehydrogenase 7 (class IV), mu or sigma polypeptide)
- ALDH1A2 (aldehyde dehydrogenase 1 family member A2)
- DHRS3 (dehydrogenase/reductase 3)
- LRAT (lecithin retinol acyltransferase)
- PLIN2 (perilipin 2)
- RBP1 (retinol binding protein 1)
- RDH10 (retinol dehydrogenase 10)
- RPE65 (retinoid isomerohydrolase RPE65)
- STRA6 (signaling receptor and transporter of retinol STRA6)
- TTR (transthyretin)

Gene list: abnormal vitamin metabolism
any anomaly in the chemical reactions and pathways involving a vitamin, including metabolic, catabolic and biosynthetic processes (Mammalian Phenotype Ontology, MP_0013244)
Link: http://www.informatics.jax.org/searches/Phat.cgi?id=MP:0013244
